# 3'-phosphoadenosine 5'-phosphosulfate transmembrane transporter activity

Organism: Candida albicans SC5314
Source: Gene Ontology annotations
Aspect: molecular function
Evidence codes: IBA biological aspect of ancestor

Enables the transfer of 3'-phosphoadenosine 5'-phosphosulfate, a naturally occurring mixed anhydride synthesized from adenosine 5'-phosphosulfate, from one side of a membrane to the other.

Genes annotated directly (1):
- SLY41 (Sly41p): enables, IBA

Identifier: GO:0046964
Synonyms: 3'-phosphoadenosine 5'-phosphosulphate transporter activity; adenosine 3'-phosphate 5'-phosphosulfate transmembrane transporter activity; PAPS transporter activity
Parent terms: is a adenine nucleotide transmembrane transporter activity; is a purine ribonucleotide transmembrane transporter activity; is a sulfur compound transmembrane transporter activity
